GO term: response to purine-containing compound
Species: Saccharomyces cerevisiae S288C
Database: Gene Ontology annotations
Description: Any process that results in a change in state or activity of a cell or an organism (in terms of movement, secretion, enzyme production, gene expression, etc.) as a result of a purine-containing compound stimulus.
Identifier: GO:0014074
Parent terms: is a response to nitrogen compound
Aspect: biological process
Evidence codes: IMP mutant phenotype

Genes annotated directly (1):
- LOG1 (Log1p): involved in, IMP PMID:15932646
